# glycoprotein metabolic process

Organism: Homo sapiens
Source: Harmonizome dataset GO Biological Process Annotations 2023
Set type: biological process
Association: gene-biological process associations from curated gene annotations
Measurement: association by literature curation

The chemical reactions and pathways involving glycoproteins, any protein that contains covalently bound glycose (i.e. monosaccharide) residues; the glycose occurs most commonly as oligosaccharide or fairly small polysaccharide but occasionally as monosaccharide. (Gene Ontology, GO_0009100)

Genes (54):
A4GNT ADAMTS13 AGA B3GNT1 B4GALT5 B4GALT7 CNMD ENGASE ERP44 FBXO17 FBXO2 FBXO27 FBXO44 FBXO6 FUT8 GAL3ST2 GAL3ST4 GANAB GANC GCNT1 GOLPH3 HIF1A HPSE LARGE1 MAN1A1
MAN1A2 MAN1B1 MAN1C1 MAN2A1 MAN2A2 MAN2B1 MANBA MGAT4A MGAT4B NCCRP1 NEU2 NEU4 NGLY1 OGA PARK7 PCSK6 PRKCSH ST3GAL2 ST3GAL4 ST6GALNAC3 ST6GALNAC6 ST8SIA1 ST8SIA2 ST8SIA3 ST8SIA4
ST8SIA5 ST8SIA6 STT3B TNIP1

Link: http://amigo.geneontology.org/amigo/term/GO_0009100
